N1ICD
Homo sapiens, miEAA, TransmiR Transcription factors precursor

microRNAs (2):
- hsa-mir-143
- hsa-mir-145
